Organism: Homo sapiens
Source: Human Protein Atlas

Genes (16):
- MYH11 (myosin heavy chain 11)
- LOX (lysyl oxidase)
- MFAP5 (microfibril associated protein 5)
- SMAD3 (SMAD family member 3)
- MYLK (myosin light chain kinase)
- ACTA2 (actin alpha 2, smooth muscle)
- FOXE3 (forkhead box E3)
- COL3A1 (collagen type III alpha 1 chain)
- BGN (biglycan)
- FBN1 (fibrillin 1)
- PRKG1 (protein kinase cGMP-dependent 1)
- TGFB2 (transforming growth factor beta 2)
- THSD4 (thrombospondin type 1 domain containing 4)
- TGFBR1 (transforming growth factor beta receptor 1)
- TGFBR2 (transforming growth factor beta receptor 2)
- IPO8 (importin 8)

Gene class: Aortic aneurysm
